diabetic angiopathy
Saccharomyces cerevisiae S288C, Alliance of Genome Resources disease annotations

A peripheral vascular disease that is characterized by narrowing of the arteries as a complication arising from chronic diabetes.

Identifier: DOID:11713
Synonyms: diabetic angiopathies; diabetic microangiopathies; Diabetic Microangiopathy; diabetic peripheral angiopathy; diabetic vascular complication; diabetic vascular complications
Parent terms: is a peripheral vascular disease; is a Diabetes Complications; is a type 2 diabetes mellitus
Child terms with annotated genes: diabetic retinopathy (37)
Evidence codes: IEA electronic annotation

Associated genes (4):
- SOD1 (superoxide dismutase SOD1): marker via orthology, IEA based on SOD1 (Hsa)
- GLR1 (glutathione-disulfide reductase GLR1): marker via orthology, IEA based on GSR (Hsa)
- SOD2 (superoxide dismutase SOD2): implicated via orthology, IEA based on SOD2 (Hsa)
- FOL2 (GTP cyclohydrolase I): implicated via orthology, IEA based on GCH1 (Hsa)

Further genes annotated to more specific terms (36):
- FZO1 (mitofusin)
- FMS1 (polyamine oxidase)
- ELO3 (fatty acid elongase ELO3)
- GTT2 (glutathione transferase GTT2)
- GLN1 (glutamate--ammonia ligase)
- ARA1 (D-arabinose 1-dehydrogenase (NAD(P)(+)) ARA1)
- ELO1 (fatty acid elongase ELO1)
- NPP2 (nucleotide diphosphatase/phosphodiesterase NPP2)
- YJR096W (aldo-keto reductase superfamily protein)
- ATG7 (Atg7p)
- CTT1 (catalase T)
- ELO2 (fatty acid elongase ELO2)
- SCH9 (serine/threonine protein kinase SCH9)
- NPP1 (nucleotide diphosphatase/phosphodiesterase NPP1)
- CTA1 (catalase A)
- VPS30 (beclin 1)
- YPR1 (trifunctional aldehyde reductase/carbonyl reductase (NADPH)/glucose 1-dehydrogenase (NADP(+)) YPR1)
- NTF2 (Ran GTPase-binding protein NTF2)
- TDH1 (glyceraldehyde-3-phosphate dehydrogenase (phosphorylating) TDH1)
- AQY1 (Aqy1p)
- TEP1 (putative phosphatidylinositol-3,4,5-trisphosphate 3-phosphatase)
- MET12 (methylenetetrahydrofolate reductase (NAD(P)H) MET12)
- NPL3 (mRNA-binding protein NPL3)
- ECM38 (gamma-glutamyltransferase)
- PTP1 (tyrosine protein phosphatase PTP1)
- LTP1 (tyrosine protein phosphatase LTP1)
- CRN1 (coronin)
- PEP8 (retromer subunit PEP8)
- BCK1 (mitogen-activated protein kinase kinase kinase BCK1)
- MET13 (methylenetetrahydrofolate reductase (NAD(P)H) MET13)
- GCY1 (glycerol 2-dehydrogenase (NADP(+)) GCY1)
- SGF29 (Sgf29p)
- TIM44 (protein translocase subunit TIM44)
- TDH2 (glyceraldehyde-3-phosphate dehydrogenase (phosphorylating) TDH2)
- GLO1 (lactoylglutathione lyase GLO1)
- TDH3 (glyceraldehyde-3-phosphate dehydrogenase (phosphorylating) TDH3)
